pyrimidine deoxyribonucleoside binding (GO:0032548)
Mus musculus, miEAA, GO Annotations indirect mature

microRNAs (2):
mmu-miR-3065-5p, mmu-miR-338-5p
